Organism: Homo sapiens
Source: Probes & Drugs

Targets (6):
- FBXO3 (F-box protein 3): biochemical pActivity 4.8
- HTT (huntingtin): biochemical pActivity 4.65
- KMT2A (lysine methyltransferase 2A): biochemical pActivity 4.3
- LMNA (lamin A/C): biochemical pActivity 4.7
- MAPT (microtubule associated protein tau): biochemical pActivity 4.85
- MEN1 (menin 1): biochemical pActivity 5.5

Compound: RIBOFLAVIN 5-PHOSPHATE SODIUM
